hsa-miR-4516
Homo sapiens, Harmonizome dataset TargetScan Predicted Nonconserved microRNA Targets

Link: http://www.targetscan.org/cgi-bin/targetscan/vert_70/targetscan.cgi?mirg=hsa-miR-4516
Set type: microRNA
Association: target gene-microRNA associations predicted using nonconserved miRNA seed sequences
Measurement: association by computational motif search

Genes (730):
TMEM183BP, USP18, ZNF24, RANBP6, ZDHHC2, DEGS1, PGLYRP1, TGIF2LY, APOC4, CALCOCO2, TSPEAR, SH3BGR, PABIR2, ZNF133, TMED5, NMNAT3, SPINK5, CACNG6, ADAMTS13, SVBP, SLC22A15, SLC5A6, CILP2, STAU2, SLC4A5,
MLLT3, ZNF148, CATSPERT, CABP2, FCRL2, RIC8A, SLC46A1, RSPO4, SERINC1, ZBTB26, LPXN, RSRC2, ZSCAN30, VPS29, MISO1, ASH1L, BOK, GIPC2, FSTL1, TTC22, SPG7, OFD1, SLC60A1, GARIN2, MFAP5,
OLFM4, PPDPFL, SHROOM1, TAFAZZIN, CCNC, TMEM127, NFATC1, YARS1, MS4A2, FLNA, EXTL2, RBM10, TMEM82, LCT, PLEK, ADCK1, GFPT2, OPN1MW2, ARHGAP25, EBF1, RPS24, ABHD16A, TNNI1, TJP2, KRT4,
BTK, CCL4, FUCA1, VPS8, CLTCL1, ZFYVE26, ATPAF2, RHAG, OTX1, VSIG10, EDNRB, IFNE, ZSWIM5, C7, OPN1MW, ST3GAL3, ZNF296, TIGIT, STIP1, DNAAF19, TSHZ3, AKAP17A, SLC22A11, GALP, KRTAP10-11,
FAM107A, PHACTR4, GYG2, KLF8, KIF23, GRIN2D, TAC3, SDHC, CHDH, MSN, TMEM207, CEP85, UBR7, BLTP3A, PIP4K2B, PCNX4, TMEM217, FBXW7, KLHL2, IFI27L1, PARP1, ALDH16A1, RORB, IKBIP, SLC26A10P,
BATF3, BTN2A1, PLAA, FZD5, CCL4L2, ASCL4, MYH15, THAP6, AWAT2, C8orf58, ING4, CCL4L1, WNK3, OGFOD3, TCL1A, SIAH3, FBXO46, FCHSD2, SLC12A1, CPOX, MOBP, CREB5, GJB6, SEL1L3, PDZD8,
RND2, DGKB, LOC100505549, ZFR, RNF19A, SLC9B2, MMRN1, PLAT, G6PC2, TFAP2C, SUMF2, DNHD1, EYA1, RHO, FBXL5, PHF20L1, ING3, NIPA2, BICD2, TPI1, ADAM30, LRRC10, HNF4A, XPNPEP2, AKAP13,
SEM1, PPIL2, HOXA3, PSME1, CCDC172, FHOD3, ELOVL3, ENO4, ACSL1, HNRNPDL, AMER1, TSPAN12, CSF1, TOX3, CEP68, DCANP1, MIEN1, DDHD1, TMEM61, EIF6, CD164L2, PHB2, ENTPD2, HECTD3, KLF6,
RRP1B, EPO, SRPK1, USP46, PRKAR1A, SEPTIN6, VAMP4, USP2, CEP164, ELOVL5, PTGFR, OR51E2, TMEM106B, GLRX, AP1G1, SLC25A42, EPHB3, ZNF35, C1orf198, FAM131B, NFRKB, ARL5B, F9, ADH6, DCUN1D3,
DICER1, DNMT3B, IKZF1, NFIC, OLFM2, CIITA, TBC1D1, TSPOAP1, PLLP, PLD2, TIPE1, DCAF12L1, ODAM, RNF115, FAM135B, C8orf82, SLC31A1, PSMD5, ABL1, SCOC, POFUT3, HTR2C, TMEM183A, ABCA4, BANF2,
SLC12A8, ARMS2, BCL2L15, MYF6, CD79A, LMOD1, RHOG, MAB21L4, TPBGL, PATZ1, COLQ, SLC6A4, ZNF592, GUCA1A, FBRSL1, CD300E, SLC25A21, IDH1, ABTB1, CMTM4, CCT4, CD83, ZC3HAV1, ADRA2C, APLN,
CARNS1, ADD3, TFRC, NEBL, DHFR, UNC5B, CEP250, IFNA14, USP39, ADCY7, NES, ELOF1, CSAG3, PRP4K, AP3D1, CNPY2, ZBTB20, CD22, DACT1, NRSN2, AQP6, RNF8, PRSS36, ZNF354C, CORO2B,
TVP23C-CDRT4, SRA1, TUBG1, ARSB, NME6, DTX3L, SYNPO2L, MYO3B, MFRP, CRB2, STRBP, FOCAD, IL2RB, CD276, CRY2, KLHL42, UPK2, NKAIN1, GSTA1, AKAP11, TMIGD1, FOXN4, SPIN3, NDUFAF3, TSPYL1,
GNB1, PDE1C, TMEM254, FBXO28, KRTAP6-3, CDRT4, HS6ST2, PLSCR1, ITGAV, MIMS2, SERPING1, MSRB3, SLC17A8, OAS2, MAGI1, COL8A2, ZCCHC2, KCNMB1, POLR3B, CSAG1, KLHL40, PCDHGC5, GAPT, THBS1, PRAF2,
PCDHGA9, SDR39U1, SV2A, SHISA5, CADM3, TMEM214, TACC1, ZNF606, PTGIS, DPPA4, PCDHGC4, PCDHGA1, PCDHGA3, PCDHGA2, ZSWIM3, PCDHGA8, PCDHGA10, RACGAP1, MXRA5, DIPK1B, ZNF582, CARHSP1, LURAP1L, PARP9, ZCCHC7,
TMEM231, PCDHGA6, PCDHGC3, SH3BP5L, TNFSF8, CCNI2, PCDHGA5, ADIG, SEPTIN1, CDH13, PCDHGB3, KLRF1, ARHGEF33, PCDHGA4, PAAF1, PCDHGA7, FGF23, HDAC1, PCDHGB6, GALNT17, RAPGEFL1, PCDHGB7, PCDHGB1, PCDHGB2, H3-3B,
JPH4, CCDC9B, EFR3A, SPATA33, PCDHGA11, PCDHGA12, PROM2, NDUFAF5, PCDHGB5, MEAK7, FBXO32, AK9, NFATC2IP, FAM117A, ZNF646, TYRO3, PCDHGB4, MED1, CSNK1G1, CRB1, TNFRSF10D, TIRAP, TBR1, DCAF7, PHF8,
ZNF672, OSBPL9, ALDH9A1, ITGA4, OSBPL2, KRTAP5-10, ATG14, TRIM13, PPP6R3, NKPD1, SLFN12, NCOA4, C1orf216, MAP4K4, BLOC1S6, PSG7, R3HDM2, SOX5, TGFBR3, FMNL3, LOXL2, LRRC3B, PEX2, CYB561A3, ASB5,
SRD5A2, WNT8B, ADNP2, ZNF300, ARHGAP42, USP48, CCNE2, SLC13A3, ZFAND4, DGCR2, MMP2, LCE1B, HTR7, CD163, KRT19, AKAP6, TIMP2, PER1, KRTAP5-5, PRR27, ZNF202, TXNDC12, SMU1, NAP1L4, TP53,
STOM, JTB, CCDC89, CSRP1, ZGLP1, RASAL2, ADAT2, SEMA3G, SHF, TAB1, MTMR7, RAB7A, CAMK1G, UBAP2, SETDB1, ELF5, PLEKHG2, KHDRBS1, SF3B3, SMIM3, SNX19, ZNF175, MAD1L1, PDE4A, ANKRD40,
MID1, DCAF8, GLYAT, UBE2NL, KCND1, RNF114, OR56B1, SERTM1, BCL6, SLC16A1, TUBG2, ARHGAP39, CLSTN2, GYPE, HECW1, PBXIP1, EMX2, SERBP1, CHPF, PTAFR, HMGN4, ZC3H12A, MMACHC, LIN28A, RPA1,
PIM2, VPS72, SESN1, CDK5RAP3, YPEL1, AMPD2, HABP4, ELF2, RNF43, MAGEC2, GAS2L1, ETNK2, CA12, TBC1D25, CLEC5A, L3MBTL4, ACTMAP, NPNT, AQP2, CSNK1G2, SLC39A11, DAB2, PNPO, KCTD13, HS3ST3B1,
TOMM70, C1orf105, UNC45B, HES7, TSPYL4, TRH, POLA1, IL33R, IFFO1, GTF2I, PAFAH2, MYRF, PRRT2, NRP2, SLC35E2A, CCR9, SCNM1, PLCL2, PAK1, DISC1, ITGB7, SHROOM2, PHYHIPL, DEPTOR, KIF1B,
SCN7A, TNFAIP8L2-SCNM1, SLC4A8, VCF2, SNX11, FAABTP, SRCIN1, CLSPN, CXorf65, SYT6, PATE4, IL2RG, ARRB2, PREX1, CANX, ZBTB4, ZBTB2, CABLES1, SERPINA6, PROCR, ADAMTS2, KRT9, ESS2, LCE1A, ITPRIP,
ADAMTS15, PDGFD, SPAG5, NTRK2, MS4A10, GLYATL2, RFC3, VPS37C, AMN1, EIF4EBP2, SMARCD1, PCYT1B, RBSN, CALB2, DUSP18, LPAR5, STRN3, TMEM9, TMEM121B, STRADB, ZCRB1, AHCYL2, EIF3J, ANKS1A, CCDC43,
UBXN10, MTARC1, FAAP24, SHOX, KLHL13, TBC1D22A, LINC02877, HTR1F, CCDC69, ZDHHC7, NANOS2, PALM2AKAP2, PRR23A, PFKFB1, PHLPP1, PTDSS2, TNFSF4, PADI4, CIMIP6, CERS5, KCNE1, MTAP, TPM1, ZNF709, CHD6,
CC2D2B, BRD4, ORAI2, C9orf163, SUCLA2, CD4, MUCL3, HSPB6, CHST10, CCDC6, RAB11FIP5, GALNT9, LOX, RPS6KA2, EIF4A1, ZZEF1, MMRN2, DAO, IGF2BP2, NDRG4, ABCC11, SLC3A2, MPL, OTOR, S100A7,
RGL3, TTBK2, NR2C2, ILF3, RAB22A, PTCD2, TRIM46, HMGN2, NHLH2, EIF4B, CCR1, UBQLN4, TBX5, PARP14, TLE4, STK10, SHISA2, EXTL1, PPP3CC, STXBP4, GRK5, FUNDC2, OPALIN, TAGLN3, NDUFB5,
FNDC5, XRN1, OR2H1, OGDHL, CPXCR1, RTL4, NLN, RASGRF1, CD3E, SFRP5, MCMDC2, NHERF1, EMB, ERBB3, DCHS2, ATP1B2, AIFM3, SERPINB5, VEZF1, SIKE1, KCNJ6, RBPJL, INTS4, RNF39, KDM4C,
SLC4A2, U2AF2, ERBB4, CRISP2, RELL2
